# (S)-camphor

Organism: Homo sapiens
Source: Probes & Drugs

Targets (4):
- TRPV1 (transient receptor potential cation channel subfamily V member 1): activator, agonist
- TRPM8 (transient receptor potential cation channel subfamily M member 8): activator
- TRPV3 (transient receptor potential cation channel subfamily V member 3): activator, agonist
- TRPA1 (transient receptor potential cation channel subfamily A member 1): inhibitor
